# neutrophil apoptotic process

Organism: Bos taurus
Source: Gene Ontology annotations
Aspect: biological process
Evidence codes: IEA electronic annotation

Any apoptotic process in a neutrophil, any of the immature or mature forms of a granular leukocyte that in its mature form has a nucleus with three to five lobes connected by slender threads of chromatin, and cytoplasm containing fine inconspicuous granules and stainable by neutral dyes.

Genes annotated directly (1):
- IL6 (interleukin 6): involved in, IEA

Identifier: GO:0001781
Synonyms: apoptosis of neutrophils; neutrophil programmed cell death by apoptosis; programmed cell death of neutrophils by apoptosis; programmed cell death, neutrophils
Parent terms: is a inflammatory cell apoptotic process; is a myeloid cell apoptotic process; is a leukocyte apoptotic process; part of neutrophil homeostasis
